iModulon: SPbeta-1 iModulon
Species: Bacillus subtilis 168
Database: iModulonDB, dataset modulome
Category: Prophages
Method: independent component analysis of an RNA expression compendium
Expression variance explained: 1.82%

Member genes:
- ndhF (BSU_01830): NADH dehydrogenase (subunit 5) [Energy production and conversion]
- ldh (BSU_03050): L-lactate dehydrogenase [Energy production and conversion]
- lctP (BSU_03060): L-lactate permease [Energy production and conversion]
- murF (BSU_04570): UDP-N-acetylmuramoyl-L-alanyl-D-glutamyl-meso-2,6- diaminopimeloyl-D-alanyl-D-alanine synthetase [Cell wall/membrane/envelope biogenesis]
- guaA (BSU_06360): GMP synthetase (glutamine-hydrolysing) [Nucleotide transport and metabolism]
- yjdH (BSU_12050): unknown
- yozZ (BSU_18909): unknown
- sprB (BSU_19820): recombination directionality factor for the excision of the [SW|SP-beta prophage]
- yotK (BSU_19850): unknown
- yotJ (BSU_19860): unknown
- yotB (BSU_19940): unknown
- yosX (BSU_19970): unknown
- yosW (BSU_19980): unknown
- yojW (BSU_19999): unknown
- yosK (BSU_20090): unknown
- yosJ (BSU_20100): unknown
- yosI (BSU_20110): unknown
- yosH (BSU_20120): unknown
- yosG (BSU_20130): unknown
- yosF (BSU_20140): unknown
- yosE (BSU_20150): unknown
- yosD (BSU_20160): unknown
- yosC (BSU_20170): unknown
- yosB (BSU_20180): unknown
- yorZ (BSU_20200): unknown
- yorY (BSU_20210): unknown
- yorT (BSU_20260): unknown
- yorE (BSU_20410): unknown
- yorD (BSU_20420): unknown
- yorB (BSU_20440): unknown
- yorA (BSU_20450): unknown [Cell wall/membrane/envelope biogenesis]
- pghZ (BSU_20460): phage-derived gamma polyglutamic acid hydrolase [Function unknown]
- yoqY (BSU_20470): unknown
- yoqS (BSU_20530): unknown
- yoqR (BSU_20540): unknown
- yoqJ (BSU_20610): unknown
- yoqI (BSU_20620): unknown
- yoqH (BSU_20630): unknown [Cell wall/membrane/envelope biogenesis]
- yoqG (BSU_20640): unknown
- yoqF (BSU_20650): unknown
- yoqE (BSU_20660): unknown
- yopV (BSU_20750): unknown
- yopU (BSU_20760): unknown
- yopT (BSU_20770): unknown
- yopS (BSU_20780): unknown
- yopR (BSU_20790): unknown [Function unknown]
- yopQ (BSU_20800): unknown [Function unknown]
- yopP (BSU_20810): unknown [Replication, recombination and repair]
- yopO (BSU_20820): unknown
- yopN (BSU_20830): unknown
- yopM (BSU_20840): unknown
- yopL (BSU_20850): unknown
- aimR (BSU_20860): SPbeta arbitrium transcription factor
- yopJ (BSU_20870): unknown
- yopD (BSU_20930): unknown
- yopC (BSU_20940): unknown
- yopB (BSU_20950): unknown
- yopA (BSU_20960): unknown
- yonX (BSU_20970): unknown
- yonV (BSU_20980): unknown [Function unknown]
- yonU (BSU_20990): unknown
- yonT (BSU_21000): toxin
- yonP (BSU_21030): unknown
- yonN (BSU_21050): DNA-binding protein HU 2 [Replication, recombination and repair]
- BSU_21058: hypothetical protein; phage SPbeta
- youB (BSU_21329): conserved phage protein of unknown function; phage SPbeta
- yomK (BSU_21330): unknown
- yomJ (BSU_21340): unknown [Function unknown]
- yomH (BSU_21360): unknown [Function unknown]
- yomG (BSU_21370): unknown [Function unknown]
- bhlA (BSU_21420): holin-like protein [Function unknown]
- bhlB (BSU_21430): holin-like protein [Function unknown]
- sunA (BSU_21480): sublancin 168 antimicrobial precursor peptide
- yolB (BSU_21530): unknown
- yolA (BSU_21540): unknown
- yokB (BSU_21650): unknown
- trpA (BSU_22630): tryptophan synthase (alpha subunit) [Amino acid transport and metabolism]
- czcO (BSU_26640): unknown [Inorganic ion transport and metabolism]
- moaB (BSU_29460): unknown [Coenzyme transport and metabolism]
- alsD (BSU_36000): acetolactate decarboxylase [Coenzyme transport and metabolism]
- alsS (BSU_36010): acetolactate synthase [Amino acid transport and metabolism]
- narI (BSU_37250): nitrate reductase (gamma subunit) [Energy production and conversion]
- narJ (BSU_37260): chaperone for the nitrate reductase (protein J) [Energy production and conversion]
- narH (BSU_37270): nitrate reductase (beta subunit) [Energy production and conversion]
- narG (BSU_37280): nitrate reductase (alpha subunit) [Energy production and conversion]
- narK (BSU_37320): nitrite extrusion protein
- rocB (BSU_37770): unknown
- rocA (BSU_37780): 3-hydroxy-1-pyrroline-5-carboxylate dehydrogenase
